Organism: Macaca mulatta
Source: Gene Ontology annotations
Aspect: biological process
Evidence codes: IBA biological aspect of ancestor; IEA electronic annotation

Genes annotated directly (1):
- CIITA (class II major histocompatibility complex transactivator): involved in, IBA

Genes annotated directly: involved in, IEA (5):
AZU1 JAK2 RFX5 SIRT1 XBP1

GO term: positive regulation of MHC class II biosynthetic process
Any process that activates or increases the frequency, rate or extent of the chemical reactions and pathways resulting in the formation of MHC class II.
Identifier: GO:0045348
Synonyms: positive regulation of major histocompatibility complex class II biosynthesis; positive regulation of major histocompatibility complex class II biosynthetic process; positive regulation of MHC class II anabolism; positive regulation of MHC class II biosynthesis; positive regulation of MHC class II formation; positive regulation of MHC class II synthesis
Parent terms: is a positive regulation of macromolecule biosynthetic process; is a regulation of MHC class II biosynthetic process
Regulates: positively regulates MHC class II biosynthetic process
